Gene set: GOBP_NUCLEOBASE_CONTAINING_COMPOUND_CATABOLIC_PROCESS
Species: Mus musculus
Database: MSigDB 2026.2.Mm, GO biological process
Description: nucleobase-containing compound catabolic process
Exact source: GO:0034655

Members (611):
Ints6, Casc3, Carhsp1, Trnt1, Pop1, Slfn1, Pgam2, Fus, Ints13, Nudt12, Zc3h12d, Tent5d, Hkdc1, Dcp1b, CK137956, Traf3ip2, Pde6c, Senp1, Rexo2, Tkfc, Secisbp2, Cdk7, Nt5c3, Rbm7, Prkaa2,
Hnrnpu, Fastk, Isg20, Tut4, Uox, Casp3, Meioc, Mir144, Nme7, Mettl4, Zc3h18, Zfp36l3, Hbs1l, Ago4, Pklr, Mlh1, Il6, Pde1a, Hspa1a, Hk1, Dera, Aifm1, Dnase1l2, Armc5, Ints7,
Ncf2, Dbr1, Gda, Zswim8, Mettl1, Dpyd, Exosc7, Slirp, Ints15, Mir466l, Dctpp1, Sarm1, Nudt8, Nanos1, Uchl1, Eif4enif1, Enpp4, Dnase1l1, Tent4b, Pnrc2, Lsm2, Setmar, Exog, Rbm10, Nt5e,
Mtpap, Mirlet7c-2, Git1, Supv3l1, Lsm5, Vip, Entpd6, Acot2, Endog, Mettl3, Rnaseh2c, Cnp, Parp14, Tent5a, Cck, Gtpbp2, Nudt16, Pfkfb4, Hprt1, Ints14, Eif4a3l1, Nudt3, Rgn, Gdnf, Pnp,
Entpd8, Zfp36, Axin2, Parn, Smg8, Tbrg4, Mex3d, Prkaa1, Pde9a, Jak2, Zc3h4, Thrap3, Lin28b, Eloc, Nudt4, Ago2, Fmr1, Khsrp, Eno4, Ang4, Fbll1, Nmnat1, Dis3l2, Hnrnpab, Mettl14,
Zc3h12c, Mir451b, Naf1, Ybx2, Hint1, Bicc1, Tut1, Zcchc7, Nt5m, Pkp3, Lin28a, Ampd3, Mtor, Ncor1, Npm1, Ogt, Ada, Dffa, Vcp, Lsm4, C1qbp, Ppargc1a, Atm, Myd88, Pias4,
Entpd1, Igf2bp3, Ifng, Nt5el, Dkc1, Cant1, Entpd4, Urad, Nudt18, Prr5l, Syncrip, Insr, Edc4, Trim63, Nt5c1a, Foxk1, Brf1, Smg1, Skic2, Dis3, Paip1, Pan2, Dhx9, Src, Ucp2,
Tut7, Gnat1, Aldoart2, Slfn14, Dcaf12, Nynrin, Pnldc1, Rbm47, Slc4a4, Zfp36l1, Sirt6, Mfsd8, Rnf10, Igf2bp2, Pank4, Ints3, Fabp1, Lsm14b, Rock1, Eif4a3l2, Gapdhs, Calcr, Pgam1, Igf2bp1, Cbfa2t3,
Hk2, Magoh, Arnt, Fitm2, Upf3a, Dazl, Csde1, Nudt11, Mrto4, Angel2, Trir, Cnot6l, Epha4, Hdac4, E2f1, Piwil2, Prkaca, Mir1a-1, Cirbp, Slc4a1, Mettl16, Nudt1, Ago3, Elobl, Zar1,
Prxl2c, Rexo4, Magohb, Skic8, Ints12, Pym1, Ier3, Nicol1, Vegfa, Fxr1, Samd4b, Actn3, Exosc6, Rbm8a, Bcl2l13, Tnrc6c, Xdh, Igf1, Mtrex, Sgms1os1, Ppara, Ncbp2, Eif6, Elavl4, Nudt10,
Upf3b, Dnase1, Mir196a-2, Mir451a, Zbtb7a, Smg7, Ybx1, Fastkd1, Vim, Dnph1, Pkm, Trex2, Foxl2, Nme5, Khk, Ints1, Entpd2, Dnd1, Pum2, Dhx34, Col6a1, Mirlet7b, Pde12, Ctif, Dxo,
Hk3, Pcbp4, Taf15, Trex1, Adpgk, Dnase2b, Fen1, Mpi, Eno3, Prkag2, Tirap, Larp1, Zc3h12b, Fastkd2, Larp4b, Urah, Rnasel, Gpi1, Itpa, Piwil4, Ints10, Exosc8, Wdr4, Nanos3, Myc,
Pfkfb2, Patl2, Cnot10, Zc3h14, A1cf, Ppp2r1a, Mmut, Mir196b, Cacng7, Ncbp1, Entpd3, Mttp, Sidt2, Rnaseh2b, Gtpbp1, Ang2, Dhx36, Slfn9, Rnaset2a, Pde10a, Dffb, Rock2, Exosc10, Mir196a-1, Aox1,
Cryz, Pkp1, Cnot2, Abcd1, Rc3h1, Caprin1, Smg5, Tent5c, Arid5a, Nanos2, Zhx2, Mapk8, Rnh1, Cnot6, Pfkfb1, Nsun4, Pde7b, Tardbp, Rbm33, Mlxipl, Pgk2, Prrc2a, Gapdhrt2, Cnot7, Apex1,
Pnp2, Exosc3, Gapdhrt, Myef2, Tnrc6a, Ddx5, Pde4c, Tigar, Fto, Gck, Ythdf2, P2rx7, Ran, Acat1, Lrpprc, Ddit4, Ythdf1, Snd1, Angel1, Rasl2-9, Nudt9, Gata5, Mtch2, Riok3, Arl2,
Nbas, Nupr1, Pgk1, Cul3, Tnfrsf1b, Upf1, Acot7, Smg6, Hif1a, Qki, Aldob, Hspa12a, Mirlet7c-1, Scgb1a1, Myog, Fhit, Mir7578, Rbx1, Prkag1, Alpi, Hnrnpa0, Swt1, Fam76b, Eif3e, Pabpc4,
L1td1, Upb1, Xrn1, Ddx49, Fbh1, Mapk9, Pfkp, Exosc5, Mir1a-2, Entpd7, Fastkd5, Pfkl, Upp1, Ints8, Dis3l, Ins1, Blvra, Cpeb3, Lsm6, Phax, Dna2, Foxk2, Esrrb, Slc2a6, Grsf1,
Lsm7, Lipa, Ep300, Nrde2, Ncf1, Rnps1, Trdmt1, Slfn2, Ssb, Xpo4, Ang5, Exosc9, Nudt17, Tent4a, Ints2, Hnrnpd, Apobec1, Upp2, Xrn2, Nsun2, Nnmt, Enpp1, Gmpr2, Dnase1l3, Ago1,
Fastkd3, Eno1, Gpr87, Gapdh, Zfp36l2, Nt5c1b, Vps54, Plekhn1, Pabpn1, Hddc2, Dpys, Zpr1, Rptor, Dcp1a, Elavl1, Dcps, Pnrc1, Adarb2, Rc3h2, Nlrp5, Pum1, Nudt7, Psen1, Bax, Jmjd8,
Nme8, Upf2, Galt, Fbp1, Hsf1, Trim71, Slfn8, Tent5b, Aldoc, Flcn, Il3, Samd4, Eif4a3, Nudt16l2, Vnn1, Tent2, Skic3, Gpd1, Srsf1, Ints5, Prkag3, Pde8a, Igfbp3, Rida, Ppp2ca,
Elob, Cda, Lsm1, Tnrc6b, Pde4a, Nbdy, Cidea, Exosc1, Fkrp, App, Exosc4, Plxnb2, Dcp2, Prrc2b, Dut, Oas2, Gale, Nudt15, Nt5c, Traf2, Eno2, Art2b, Pfkfb3, Cnot4, Pde7a,
Enpp5, Zc3h12a, Cnot9, Noct, Csdc2, Dnase2a, Exosc2, Ikbke, Ins2, Adal, Boll, Nudt5, Traf5, Rbm38, Pan3, Nme1, Mtdh, Fxr2, Galk1, Patl1, Hnrnpm, Pde8b, Wdr82, Tesk1, Pabpc1,
Bpgm, Rnaseh2a, Ern2, Alkbh5, Helz, Ints11, Cul4a, Cnot1, Pfkm, Mus81, Mov10, Apaf1, Dicer1, Tymp, Zbtb20, Khnyn, Edc3, Cnot8, Pde4b, Slc11a1, Nt5c2, Pnpt1, Mlycd, Ythdf3, Pde5a,
Ints4, Gm45837, Pabpn1l, Gigyf2, Rbm46, Hspa1b, Akt1, Celf1, Btg2, Gtsf1, Samhd1, Rnaset2b, Entpd5, Ang, Aldoa, Stat3, Pelo, Ttc5, Yap1, N4bp2, Ints9, Mlst8, Zc3hav1, Mapkapk2, Nudt19,
Piwil1, Zcchc17, Htr2a, Pde4d, Cfap161, Rnaseh1, Smg9, Tpi1, Rbm24, Cnot3, Tob1
